hedgehog receptor activity
Danio rerio, Gene Ontology annotations

Combining with a member of the hedgehog protein family and transmitting the signal across the membrane to initiate a change in cell activity.

Identifier: GO:0008158
Synonyms: patched activity
Parent terms: is a transmembrane signaling receptor activity
Aspect: molecular function
Evidence codes: IBA biological aspect of ancestor; IEA electronic annotation; ISS sequence or structural similarity

Genes annotated directly (3):
- b9d1 (B9 domain containing 1): enables, ISS
- ptch1 (patched 1): enables, IEA
- ptch2 (patched 2): enables, IEA; IBA
